DisGeNET Gene-Disease Associations
Organism: Homo sapiens
Source: Harmonizome
Gene-disease associations sourced from curated repositories, GWAS catalogues, animal models and the scientific literature

Ozena (Disorder): EDA, GJB6, HAND2, NT5E
Myoclonic Disorder: RMND1
Chronic Hyperplastic Candidiasis: TNC
Bilateral Triphalangeal Thumbs: FGF10, FGFR2, FGFR3
  A bilateral form of triphalangeal thumb. (Human Phenotype Ontology, HP_0005707)
Alpha-L-Iduronidase Deficiency: IDUA, MPEG1, RPS27, TTK
Band Heterotopia Of Brain: EML1
Fetal Ascites: AFP, CYP11A1, HSD17B4, NPC1, NPC2, RIT1
  Accumulation of fluid in the peritoneal cavity during the fetal period. (Human Phenotype Ontology, HP_0001791)
Tanycytic Ependymoma: GFAP, OLIG2
Brain Thrombosis: PLAT, SERPINC1, VWF
Connective Tissue Disease: PF4, PSIP1, RO60, SLC5A2, TRIM21
  A musculoskeletal system disease that affects tissues such as skin, tendons, and cartilage. (Human Disease Ontology, DOID_65)
Low Molecular Weight Proteinuria With Hypercalciuria And Nephrocalcinosis: CLCN5
Abnormality Of Cortisol-Binding Globulin: SERPINA6
Thyroid Diffuse Large B-Cell Lymphoma: MME
Developmental Syntactic Impairment: SHC2
Nonocclusive Mesenteric Ischemia: F2, F5, GOT2
Recurrent Childhood Hepatocellular Carcinoma: ANGPT2
Gastritis Caused By Bacterium: IL10
Fraxa Syndrome: AFF2, APP, F9, FMR1, FXN, NUFIP2
Familial Renal Hypouricemia: HFE, SLC22A12
Tumor-Induced Hypoglycemia: GH1, IGF2, IGFBP2, IGFBP6
Hepatic Artery Stenosis: TMPRSS11D
Adiponectin Deficiency: ADIPOQ, ADIPOR1, IL17A, LDLR, LEP
Geroderma Osteodysplastica: ATP6V0A2, B3GAT3, GORAB, PYCR1
  Geroderma osteodysplastica (GO) is characterized by lax and wrinkled skin (especially on the dorsum of the hands and feet and abdomen), progeroid features, hip dislocation, joint laxity, severe short stature/dwarfism, severe osteoporosis, vertebral abnormalities and spontaneous fractures, and developmental delay and mild intellectual deficit. (Orphanet Rare Disease Ontology, Orphanet_2078)
Stress Induced Cardiomyopathy: SPESP1
Distal Monosomy 1Q: ZBTB18
Myokymia 1 With Hypomagnesemia: KCNA1
Chronic Neutropenia: CAMP, CSF3, CSF3R, CXCR4, GATA2, GINS1
Corticosteroid-Binding Globulin, Elevated: SERPINA6
Birbeck Granule Deficiency: CD207
Metachromatic Leukodystrophy: ARSA
  A sphingolipidosis characterized by the accumulation of sulfatides in cells, especially the myelin producing cells of the nervous system. (Human Disease Ontology, DOID_10581)
